D-alanine transport (GO:0042941)
Mus musculus, miEAA, GO Annotations indirect mature

microRNAs (3):
mmu-miR-129-5p, mmu-miR-450b-5p, mmu-miR-692
